# PMC7108129-Supplementary Data7.xlsx-RAS IR-Unnamed 28 INSR

Organism: Homo sapiens
Source: Enrichr library Rummagene kinases
Set type: gene sets mined from supplementary tables of open-access papers
Resource: https://rummagene.com/

Genes (85):
ACO2, ACP1, ADAMTSL4, AOX1, ARPIN, ATP5F1D, BACE1, BAIAP2, BMP8A, BMP8B, BRD3OS, BRWD1, CANT1, CAPRIN2, CDKN2C, CHCHD5, CUL1, DHFR, DHFR2, DNAH17, DPH7, DTX3, EEIG1, EIF3C, EIF3CL,
EPS8L1, FNTA, GLB1L, GPX4, HNRNPLL, IFITM1, IFITM3, IGFBP3, IGSF8, JRKL, KCNAB1, KIF9, LETM2, LOXL3, LRCH4, LRSAM1, MAP7D3, MAPK11, MIF4GD, MSH5, MTCH1, NOP14, PHKA2, PORCN, PPARGC1B,
PPP1R37, PTPRB, RAD52, RBPMS, RIN1, RNF32, S100A6, SEMA4G, SEPTIN8, SHOC1, SLC39A7, SLC45A1, SLC75A1, SSH2, STAT2, STRIP1, STRN, TLDC2, TMCO6, TRAF3IP3, TSEN54, TUBB6, UBL4A, UPF3B, USP34,
VAC14, VMA22, WDR20, ZBTB44, ZCCHC8, ZFP69, ZNF324, ZNF324B, ZNF780A, ZSWIM8

Study: PMC7108129
